Organism: Homo sapiens
Source: Enrichr library UK Biobank GWAS v1
Set type: genes mapped to variants associated with a trait
Resource: https://www.ukbiobank.ac.uk/tag/gwas/

Genes (40):
ADGRL3 BPI C11orf52 CADM1 CCDC71L CCDC91 DLG1 EPHA7 EVX1 FGF14 FIBIN GABRG3 GRID1 IGFL4 IMPG1 INSC KLF12 LHFPL6 LYZL2 MCPH1 MICU1 MINDY2 PAPLN PCDH18 PCDH19
PDGFC PRKCE PXDN RAI2 RHBDL3 RIPK4 SH3BP4 SLC16A9 STPG2 TENM2 TOGARAM1 TTC1 WDR36 ZDHHC20 ZWINT

Gene list: Chest pain felt during physical activity 6015
